Organism: Rattus norvegicus
Source: miEAA, miRWalk Pathways mature

microRNAs (1):
rno-miR-21-5p

microRNA set: rno05320 Autoimmune thyroid disease
